Organism: Homo sapiens
Source: ChEA3 tissue library, cervix
Content: genes co-expressed with the factor in samples of this tissue

Co-expressed genes (300):
FCGRT, DOCK10, DOCK2, CTSS, CASP1, CYTIP, COMMD6, AC016708.2, ITGAX, EVI2A, PIK3AP1, FCER1G, PTPRC, LPAR6, RP11-139K1.2, FGR, RASGEF1B, PECAM1, CD53, MS4A6A, CD300E, MAFF, CLEC7A, FGF23, CD48,
AC090498.1, Z97634.3, CYTH4, AHDC1, AMZ2P1, LYZ, SLA, LPAR4, GMFG, SGK3, NEUROD2, TMEM35B, HAVCR2, LCP1, FCAR, AC016739.2, FERMT3, EAF2, COX17, FCGR3A, CLEC12A, NEDD4L, TMSB4X, C1orf162, HLA-DMA,
SDCBP, ZPR1, AIF1, ATP6V0E1, SINHCAFP3, PNPLA8, ATP6V1B2, TNFRSF1B, PIK3R5, GBP2, ARHGDIB, SS18L2, FGL2, EVI2B, STK17B, RNF130, TMEM50B, RGS2, YPEL5, S100A12, BMPR1B, CLVS1, IFNGR1, RALYL, LY96,
SHOC2, NCF2, TMBIM4, HLA-DPA1, KCNJ2, TYROBP, ZEB2, AL592183.1, HSD17B11, IGSF6, EIF1B, CYBB, MTIF3, TREM1, ANKRD44, CARD16, PIK3CG, SELENOK, JMJD1C, PTPRE, BST1, NR1I3, CYP4F8, NLRP3, LILRA2,
CD52, RUNX3, RIT1, APOBEC3G, LILRA3, CD74, TFEC, RPL36AL, PRKCB, RNF13, MAEA, CD69, MAN1C1, RAB8B, ABRACL, NOD2, LY86, TNFSF13B, GLRX, SERPINB9, LST1, RPL36A-HNRNPH2, FCER1A, ITGB2, TANK,
RGS1, ASAH1, SH3BGRL, GIMAP2, COX16, ATP5PF, RASSF2, THEMIS2, PARVG, PDCL3, ATP5MG, FCGR2B, CSF1R, S100A8, ATG3, C3AR1, SDHD, LILRB2, TPMT, B2M, APOBEC3D, CD163, CLEC4E, AC073055.2, LAMTOR3,
C9orf72, LPXN, TAX1BP1, SNAP23, CLEC2B, MRPS36P1, TMSB4XP4, CAMK2B, NPL, CTD-2287O16.1, SLC9A4, DPH3, ZNF302, RP11-706O15.8, NPC2, HCLS1, NRBF2, CDC26, RPL34, ADGRE3, QPCT, ATAD3C, CPQ, CTB-63M22.1, TLR2,
FBXO33, CLEC4D, CD4, DOCK8, CKLF-CMTM1, CD36, TLR8, CLEC4A, HLA-F, RPL3P4, RNASE6, GPR183, SLC7A7, RPL24P2, PRAM1, DNAJC15, ANKRD12, RP11-382D8.5, MS4A4A, NAMPT, CORO1A, FPR1, DHRS7, GLIPR1, AC069542.1,
RCBTB2, TRIM22, AP000281.1, CTC-539A10.7, RP11-405L18.4, EREG, CSF2RB, FBXO6, ADA2, CLEC5A, PLEK, MAP3K7CL, KGD4, LCMT2, PILRA, HCK, PLAUR, IL2RG, FCN1, RPL26P31, CD58, IRF2, TLR1, ATP5F1A, LMNTD1,
TLE4, ARHGAP25, DBI, GK, MILR1, HLA-DRB1, AL513523.1, AL513523.2, CCNB3P1, LIMS1, IL10RA, GPR84, CD86, MRPS33, MPHOSPH8, GVINP1, MS4A7, ARFGAP3, IAH1, KMT2E, CYRIA, ALOX5AP, MRPL33, ST8SIA4, MXD1,
HLA-DPB1, EMC3, LSM3, RP11-48B14.1, DYNLT1, LAIR1, CPPED1, IFI30, KLHL6, ACKR2, RP11-771F20.1, PLBD1, GPR34, ZNF665, RP11-1348G14.1, PDGFA, C1orf54, AOAH, RP11-691N7.6, RSU1, RP11-244J10.1, NDUFA6, LILRB1, CIRSR, ARID4B,
RP11-553N16.1, TMEM71, ELF1, AC017079.4, CD3D, RP11-730A19.5, GAPT, CD84, ADAM28, CFP, RBX1, ANKRD22, UBE2W, VPS29, MMP12, ARLN, CMTM7, SEC62, RPL21P11, LGALS2, LMBRD1, IQGAP2, EYA1, CH17-60O17.11, IGHVII-44-2D

Transcription factor: MAFB (MAF bZIP transcription factor B)
